Organism: Mus musculus
Source: singleCellBase
Tissue: Ventricle

Markers, PMID 29727663 (1):
Sox10

Cell type: Oligodendrocytes, Ventricle
Subtypes: Oligodendrocytes precursors
Papers: Single-Cell Transcriptomics and Fate Mapping of Ependymal Cells Reveals an Absence of Neural Stem Cell Function
